# Roberts-Sc Phocomelia Syndrome

Organism: Homo sapiens
Source: Harmonizome dataset DisGeNET Gene-Disease Associations
Set type: disease
Association: gene-disease associations curated from genetic association studies
Measurement: genetic association by data aggregation from genome-wide association and other genetic association studies

Genes (10):
- DDX11 (DEAD/H-box helicase 11)
- SMC3 (structural maintenance of chromosomes 3)
- NIPBL (NIPBL cohesin loading factor)
- ZW10 (zw10 kinetochore protein)
- MELTF (melanotransferrin)
- ESCO2 (establishment of sister chromatid cohesion N-acetyltransferase 2)
- FTMT (ferritin mitochondrial)
- SS18L1 (SS18L1 subunit of BAF chromatin remodeling complex)
- ESCO1 (establishment of sister chromatid cohesion N-acetyltransferase 1)
- RORC (RAR related orphan receptor C)

Link: https://www.disgenet.org/browser/0/1/0/C0392475
